Hyperplastic Polyp
Homo sapiens, DisGeNET, all sources

UMLS: C0333983
Class: Neoplastic Process

Score 0.1 to 0.3 (7):
APC, BRAF, CALR, KRAS, MLH1, TRIM21, TP53

Score below 0.1, mostly text-mined (197):
HP, OR10A4, CTNNB1, TNF, CDKN2A, MGMT, MUC5AC, PTGS2, NAT2, BCL2, CRP, GAST, IL10, MSH2, MT-CO2, MUC1, MUC6, H3P10, NAT1, APBA1, RUNX3, CDX2, GCG, CXCL8, MMP7,
MPO, MRC1, PIK3CA, PIK3CB, PIK3CD, PIK3CG, PTGS1, SFRP2, TFF1, TGFB1, TLR2, TLR4, CD274, MUC17, MIR31, HPP1, MTCO2P12, ABL2, ABO, AKT1, APBA2, BIRC2, KLK3, RERE, ATP12A,
ATP2A3, ATP4A, BAAT, BAX, BGN, BMP4, MPPED2, CALCR, CCKBR, CD80, CD86, CD40, CCR4, CP, CPB2, CTSE, DEFA5, DSPP, DVL2, EEF1B2P2, EGF, EGFR, EPHB2, EPHX1, ERCC1,
ERCC2, ERCC5, ETS1, EZH2, F3, FAP, FCGR2B, GH1, GHR, GLI1, GLP1R, GPI, GPT, GSN, MSH6, HDAC1, HDGF, HIC1, HIF1A, HLA-DQA1, HLA-DQB1, IFI27, IGF1, IGHG3, IHH,
IL1A, IL1B, IL4, IL17A, PDX1, IRF1, KRT7, LCN2, MBL2, MCM2, MIF, MKI67, MMP1, MMP2, MMP9, NUDT1, MTHFR, MUC2, MUC3A, MUC4, MUTYH, CEACAM6, NEUROG1, PCNA, PDCD1,
PECAM1, PGR, SERPINA1, MAPK1, PRL, PSMD9, BRD2, S100A8, CCL5, SDC2, SHH, SLC2A1, SOD1, STAT3, STK11, SULT1A1, HNF1B, TFF3, VIM, WNT5A, ARHGEF5, LGR5, TNFSF11, SOCS1, SOCS2,
CACNA1G, TIMELESS, SOCS3, DCLK1, KLF4, ADIPOQ, GDF15, HDAC9, ABI1, HDAC6, HDAC5, TSPAN1, OLIG2, DLC1, ZNRD2, DCTN6, SEPTIN9, WIF1, AMACR, HAVCR1, PDCD4, BHLHE22, MBL3P, FOXP3, TMED7,
TLR7, BPIFA1, TREM1, KRT20, PGPEP1, RNF43, NUDT15, IMP3, MIB1, MUC3B, TIPE2, EHMT1, NLRP3, PANX3, TICAM2, MIR145, MIR204, MIR21, ZGLP1, TMED7-TICAM2, MIR4270, H3P23
